Disease: Atypical Werner syndrome
Species: Homo sapiens
Database: Orphanet rare diseases and associated genes
Description: A heterogeneous group of cases that are clinically diagnosed as Werner syndrome (WS) but do not carry WRN gene mutations. Similar to classical WS caused by WRN mutations, patients generally exhibit an aged appearance and common age-related disorders at earlier ages compared to the general population.
Identifier: ORPHA:79474
Parent terms: is a Progeroid syndrome; is a Laminopathy with premature aging; is a Genetic progeroid syndrome

Associated genes (1):
- LMNA (lamin A/C): disease-causing germline mutation(s), PMID:12927431 PMID:19270485
